PMC3564262-msb201274-s2.xls-Fig1 Changed Genes RNAPII-up 24H
Homo sapiens, Enrichr library Rummagene signatures

Study: PMC3564262
Set type: gene sets mined from supplementary tables of open-access papers
Resource: https://rummagene.com/

Labelled up (313):
ABCA4 ABHD11 ABHD3 ACER2 ACP3 AFF1 AFF4 AGO4 AHNAK ANGPTL1 ANKRD1 ANO8 APOBEC3B APOBEC3D APOBEC3F APOBEC3G APOBEC3H APOO ARHGAP1 ARHGAP17 ARHGAP29 ARHGEF12 ARHGEF3 ARID5B ASB7
ATG14 ATOSA ATP8A1 ATXN1 AVIL B4GALNT3 BACH1 BCL2L1 BCL6 BCR BDNF BEST1 BICDL1 BMP4 BNIP5 BRWD1 C2CD4D CACFD1 CASTOR1 CBLB CCDC34 CCL20 CCNG2 CD177 CD55
CD9 CD99 CDC14A CDR2 CFTR CHAD CHN2 CITED2 CLTB CNTD1 CRIPT CTDSP2 CTDSPL CTRB1 CTRB2 CYP3A43 CYP3A5 CYREN CYSTM1 DAPK1 DAPK2 DDAH1 DDI2 DIO1 DISP2
DOCK8 DPYSL2 DSP DUSP18 DUSP5 DYNLRB1 ERBB3 ERO1B ESR2 ETHE1 ETNK2 FBLN1 FBXO30 FBXO32 FBXO34 FEM1C FKBP8 FLACC1 FMNL2 FOXD2 FOXO1 FOXP1 FRMD8 FRMD8P1 FXYD3
GADD45B GALR1 GDA GDF15 GJB5 GLCCI1 GLUD1 GLUD2 GMPR GNB5 GOLPH3 GPR137B GPRASP1 GSN H1-10 H3C13 H3C14 H3C15 HBP1 HDAC1 HNF1A HNMT HOXC8 HSPA1B HSPA1L
HSPA2 IGF1R IRS1 IRS2 ITGB8 ITLN1 ITLN2 ITM2B JAK1 JMJD1C KCTD21 KDM7A KIAA0040 KLF3 KLF5 KLF6 KLHL23 KLK10 KRT19 LFNG LGI4 LGR4 LGR5 LIMK2 LIPH
LITAF LRCH4 LRRC42 LSM4 LSMEM1 LY6G5C MAGI1 MAPK15 MARCKS MAT2B MAX MAZ MBTPS1 MEAK7 MICAL2 MIGA1 MIPEP MXD1 MXI1 MXRA7 NAB2 NEBL NEDD4L NOP14 NPTX1
NR1H3 NT5C2 NUDT4 NXPE2 OPTN OR2B2 OR51B2 OR9I1 PA2G4 PAPLN PARM1 PCMTD1 PDZK1IP1 PEX11G PEX19 PFKFB4 PISD PLAAT3 PLCG2 PLPP1 PMAIP1 PNKD PODXL PPP1R11 PRR15
PRR5L PRRC1 PRRT2 PSMG4 QRICH2 RAB25 RAB37 RAB40A RAB40AL RAB40B RAB43 RALGPS2 RARG RASAL1 RERE RESF1 RETREG1 RICTOR RIOK3 RIPOR1 RNF39 RNF7 RTN3 S100A6 SAT1
SCARA3 SCARF1 SDR39U1 SEC14L1 SELENOP SESN3 SFRP5 SHLD1 SLC1A1 SLC27A4 SLC39A2 SLC43A2 SLC5A2 SLC6A8 SLC7A8 SMNDC1 SMPDL3A SNAP23 SNTA1 SNX9 SORL1 SPACDR SPATA24 SPINT1 SPRR2A
SPRR2B SPRR2D SPRR2E SPRR2F SPRR2G SPTLC2 SRP14 SRPX2 SSH3 ST3GAL4 STAG3 TACC1 TAS2R16 TCF12 TCP11L2 TDP2 TFPI TGFA TGFBR2 THBS1 TJP2 TLE5 TMCC3 TMEM17 TMEM245
TMOD1 TMPRSS4 TMPRSS6 TNFAIP8 TNFRSF21 TNFSF15 TNS4 TOR1AIP2 TP53INP2 TRAK2 TSPAN8 UBE2D1 UBE2H UBE2N UBE2NL UGT1A3 UGT1A4 UGT1A5 WBP1L WDR45 WFS1 WIPI2 WNK4 WNT16 ZBTB18
ZFTA ZNF117 ZNF490 ZNF595 ZNF708 ZNF716 ZNF718 ZNF726 ZNF728 ZNF732 ZNF830 ZNF880 ZNF90
